Curated gene-disease associations, DisGeNET
Organism: Homo sapiens

exudative macular degeneration: FGD6
familial chordoma: TBXT
fanconi anemia complementation group g: FANCG
fibroma: GRM1, ANTXR2
gamma-Glutamyltransferase deficiency: GGT1
granulosa cell tumor: CMKLR1, RARRES2, LEPR
hemangiopericytoma: STAT6, NAB2
hereditary neuroblastoma: ALK
hereditary paraganglioma: SDHB, SDHAF2
incomplete anencephaly, hemicrania: THAS, TRIM36
insulinoma: MEN1
manic symptom: CSRP1
microcephaly-digital anomalies syndrome: RBBP8
mosaic variegated aneuploidy: BUB1B
mucosal melanoma: KIT
neurofibroma: NF1, SUZ12
obsolete Rod-cone dystrophy: RPE65
peptidylamidoglycolate lyase activity: MDH2
periodic paralysis (finding): KCNJ2
polyps: HIC1
prostatitis: IL10
secondary acute myeloid leukemia: TET2
stomatocytic anemia: SLC2A1, RHAG, PIEZO1
succinic semialdehyde dehydrogenase deficiency: ALDH5A1, ALDH1B1
sucrose-phosphate synthase activity: TBX4
von Willebrand Disease, Type 1: VWF
von Willebrand Disease, Type 2: VWF
von Willebrand Disease, Type 2A: VWF
von Willebrand Disease, Type 2B: VWF
von Willebrand Disease, Type 2N: VWF
von Willebrand Disease, Type 3: VWF
von Willebrand disease type 2M: VWF
